Organism: Nakaseomyces glabratus CBS 138
Source: Candida Genome Database phenotype annotations

Genes whose perturbation gives this phenotype (1):
- MED2 (Med2p): null, homozygous diploid, classical genetics PMID:25070095

Phenotype: resistance to chemicals: decreased (cycloheximide)
Parent terms: is a resistance to chemicals: decreased
